mRNA processing
Nakaseomyces glabratus CBS 138, Gene Ontology annotations

Any process involved in the conversion of a primary mRNA transcript into one or more mature mRNA(s) prior to translation into polypeptide.

Identifier: GO:0006397
Parent terms: is a RNA processing; is a mRNA metabolic process
Child terms with annotated genes: mRNA splicing, via spliceosome (24); mRNA 3'-end processing (6)
Aspect: biological process
Evidence codes: IEA electronic annotation

Genes annotated directly: acts upstream of or within, IEA (8):
- CAGL0F08811g
- CAGL0L09889g
- CAGL0K05071g
- CAGL0L11220g
- CAGL0J05654g
- IRE1 (bifunctional endoribonuclease/protein kinase IRE1)
- CAGL0E06446g
- CAGL0G05115g

Further genes annotated to more specific terms (29):
CAGL0B04037g, CAGL0L05368g, CAGL0A02772g, CAGL0E01023g, CAGL0F02915g, CAGL0G09933g, CAGL0M08976g, CAGL0K08074g, CAGL0F07557g, CAGL0F06479g, CAGL0H04917g, CAGL0I02266g, CAGL0I00528g, CAGL0C01529g, CAGL0D01628g, CAGL0F02475g, CAGL0J09592g, CAGL0D02150g, CAGL0D02376g, CAGL0D02772g, CAGL0J07810g, CAGL0M11814g, CAGL0G03025g, CAGL0E03179g, CAGL0L08404g,
CAGL0D06182g, CAGL0M04081g, CAGL0M04631g, CAGL0M10912g
